autosomal recessive congenital ichthyosis 4B
Rattus norvegicus, Rat Genome Database disease ontology annotations

An autosomal recessive congenital ichthyosis characterized by severe neonatal ichthyosis with bilateral ectropion and eclabium, flattened and rudimentary nose and ears, constricting bands around the extremities and frequently lethality during infancy that has material basis in homozygous or compound heterozygous mutation in the ABCA12 gene on chromosome 2q35.

Identifier: DOID:0060713
Synonyms: ARCI4B; congenital ichthyosis, autosomal recessive 4B (harlequin); harlequin baby syndrome; harlequin fetus; harlequin ichthyoses; harlequin ichthyosis
Parent terms: is a autosomal recessive congenital ichthyosis
Evidence codes: ISO sequence orthology; ISS sequence or structural similarity

Genes annotated directly (4):
- Piga (phosphatidylinositol glycan anchor biosynthesis, class A): ISS from MouseDO
- Prss8 (serine protease 8): ISS from MouseDO
- Cst6 (cystatin E/M): ISS from MouseDO
- Abca12 (ATP binding cassette subfamily A member 12): ISO from CTD; ISO from OMIM; ISO from ClinVar PMID:16007253; 1 more
